retinitis pigmentosa 33
Caenorhabditis elegans, Alliance of Genome Resources disease annotations

A retinitis pigmentosa that has material basis in mutation in the SNRNP200 gene on chromosome 2q11.

Identifier: DOID:0110366
Synonyms: RP33; SNRNP200-RELATED CONDITION; SNRNP200-RELATED DISORDERS; SNRNP200-RELATED DOMINANT RETINOPATHY
Parent terms: is a autosomal dominant disease; is a retinitis pigmentosa
Evidence codes: IEA electronic annotation; IMP mutant phenotype

Associated genes (1):
- snrp-200 (U5 small nuclear ribonucleoprotein 200 kDa helicase): implicated, IMP (cer23) PMID:31919495; IMP (cer24) PMID:31919495 | implicated via orthology, IEA based on BRR2 (Sce), SNRNP200 (Hsa)
